Organism: Homo sapiens
Source: Harmonizome dataset WikiPathways Pathways 2024
Set type: pathway
Association: protein-pathway associations from curated pathways
Measurement: association by literature curation

Genes (26):
AKT1, APC, AXIN2, BCL9, CCND1, CSNK1A1, CTNNB1, DKK1, FLT3, FZD6, GSK3B, JUP, LEF1, LRP5, LRP6, MYC, PML, PPARD, PYGO1, RARA, RUNX1T1, SALL4, TCF3, WIF1, WNT1,
ZBTB16

Set: Wnt beta catenin signaling in leukemia
Link: https://www.wikipathways.org/pathways/WP3658.html
